Disease: Left sided colitis
Species: Homo sapiens
Database: DisGeNET, all sources
UMLS: C2887821
Class: Disease or Syndrome

Score below 0.1, mostly text-mined (6):
HLA-DRB1, RBM45, ALB, CRP, IL10, PTPN22
